Organism: Homo sapiens
Source: ChEA3 tissue library, heart
Content: genes co-expressed with the factor in samples of this tissue

Co-expressed genes (300):
CHD8, PTPRS, TCF20, SDK2, ZSCAN25, DNMT3A, NID2, ZBED4, SMARCA4, SIN3A, SIMC1, KDM6A, ACP3, IRS1, CARMIL1, SHROOM2, DLG5, ZNF746, HIC2, ARHGAP32, ZMYM3, USP22, PRPF8, POGK, SGPL1,
BAZ1B, CTTNBP2, CRKL, LPIN2, TTC28, WDR27, FAM193A, PPP1R10, SMAD9, SACK1H, RAD54L2, MED12, BCL9, KDM1A, CKAP5, SLC25A39P1, ZNF608, SP1, HNRNPUL1, DUSP6, ZNF618, CRACD, TIAM1, CAMSAP1, NINL,
KCTD15, USP42, FADS1, ZNRF3, SMAD6, ACACA, ZNF134, ZNF318, REST, CTNND1, AMBRA1, NONO, NUP153, NUP188, HTT, CAPRIN1, VCAN, AADAT, TTI1, PBX1, MID1, CDYL, CITED2, GPC6, WDR86,
RP11-598P20.3, ZNF8-ERVK3-1, TNKS, TTLL4, AGO1, ZNF423, PCDH7, ZBTB34, TP53BP2, SPDL1, CIT, SNRNP200, TSPYL3, GLI3, CHST11, BBS1, NUP50, SLC35B4, MEX3A, SFPQ, IFT140, ZSCAN22, HEATR6, DCAKD, ARID2,
ZNF496, GCN1, SMC1A, KIAA1958, ARHGAP42, ESPL1, POLE, ATP6V0A2, NFRKB, SLBP, PUM1, TLK2, CGNL1, ZMYND8, PRKD1, RBFOX2, IGF2BP2, SETDB1, ERC2, TTC17, CBX5, IPO9, SENP1, KIF4A, CELF1,
DIDO1, CEP72, NEO1, MINAR1, ZNF334, EZH2, BRAP, CCNJ, KIAA0753, CREB3L2, RP11-175P13.3, PRRC2C, CSNK2A2, RNFT2, RRP1B, ZDBF2, PHLPP1, RPL6, NCBP3, DCAF7, UNC5C, FBXL14, TET3, YEATS2, IGSF3,
CBFA2T2, NUP155, RCOR1, CSTF1, CSE1L, NRP2, AFF2, RBM15B, RFWD3, BTAF1, WASF3, ACVR1B, ZNF592, NSD3, ANKRD16, ZNF93, SRSF2, TANC2, CPSF3, ZNF207, CASK, SNX5, HMGXB4, LEF1, MTOR,
CNOT1, CHD4, FARP2, ARID1A, ACVR2B, GTF3C1, INCENP, GDI2, SAP130, LUC7L, ZNF324, XPO7, DZIP1L, KDM3B, EPPK1, XRCC5, ZNF473, PAXIP1, RNF34, SMC3, RREB1, NFYA, TP53BP1, ZNF606, TOPBP1,
LRRN4, ZBTB39, CTCF, KIF24, ARHGAP19, HACD3, ZNF689, SENP5, MOV10, SEMA6D, APEX1, BRD8, POTEI, RBM12, RTL10, SDK1, KDM2B, KIF26B, SEPTIN9, PARD6G, DDX18, LDLRAD3, NUP210, FBXO17, POLA1,
ZC4H2, KANSL1, ASXL1, PRR14L, SRC, TCERG1, MEX3C, POFUT3, CCDC6, SMARCC1, AMER1, PLEKHH1, LRIG3, PWWP2A, JADE3, STOX1, ZNF391, GEMIN4, MACROH2A2, TET1, SUDS3, DDX55, HUNK, ZNF740, ROR2,
MED1, SLX4IP, HUWE1, SCAF4, GINS1, EPHB2, RNF4, WDR19, BMPER, FBXO5, DHX8, SETD2, SKA1, KIF23, RP1-27O5.3, VANGL2, FLVCR1, CPSF6, BRPF3, SLC4A8, PHF12, MSH6, MASTL, POLR3C, FARP1,
CDK13, TNKS2, ZIK1, POMK, HJURP, DCLRE1B, YTHDF1, ROBO1, BMP2, RFC5, TRIM24, NEMP1, STIL, PELI2, EP400, HLCS, H3C11, CCDC77, RRM2, ALDH7A1, PSTK, NCAPH, PRKDC, XRN2, CSTF3

Transcription factor: ZNF516 (zinc finger protein 516)
